regulation of kinetochore assembly
Canis lupus familiaris, Gene Ontology annotations

Any process that modulates the rate, frequency, or extent of kinetochore assembly, the aggregation, arrangement and bonding together of a set of components to form the kinetochore, a multisubunit complex that is located at the centromeric region of DNA and provides an attachment point for the spindle microtubules.

Identifier: GO:0090234
Parent terms: is a regulation of chromosome organization; is a regulation of protein-containing complex assembly; is a regulation of organelle assembly
Regulates: regulates kinetochore assembly
Aspect: biological process
Evidence codes: IEA electronic annotation

Genes annotated directly: involved in, IEA (4):
- A0A8I3N564
- RNF4 (ring finger protein 4)
- SENP6 (SUMO specific peptidase 6)
- TRAPPC12 (trafficking protein particle complex subunit 12)
